Pyrroline-5-carboxylate dehydrogenases (P5CDH)
Drosophila melanogaster, FlyBase gene groups

Identifier: FBgg0002083
Parent terms: subgroup of Aldehyde or oxo oxidoreductases, nad or nadp as acceptor (OXRAONAD)

Members (2):
- P5CDh2 (delta-1-Pyrroline-5-carboxylate dehydrogenase 2)
- P5CDh1 (delta-1-Pyrroline-5-carboxylate dehydrogenase 1)
